GO term: oxidoreductase activity, acting on the aldehyde or oxo group of donors, NAD or NADP as acceptor
Species: Bos taurus
Database: Gene Ontology annotations
Description: Catalysis of an oxidation-reduction (redox) reaction in which an aldehyde or ketone (oxo) group acts as a hydrogen or electron donor and reduces NAD or NADP.
Identifier: GO:0016620
Parent terms: is a oxidoreductase activity, acting on the aldehyde or oxo group of donors
Child terms with annotated genes: 3-chloroallyl aldehyde dehydrogenase activity (2); aldehyde dehydrogenase [NAD(P)+] activity (18); glutamate-5-semialdehyde dehydrogenase (NADP+) activity (1); methylmalonate-semialdehyde dehydrogenase (acylating, NAD+) activity (1); succinate-semialdehyde dehydrogenase [NAD(P)+] activity (2); glyceraldehyde-3-phosphate dehydrogenase (phosphorylating, [NAD(P)+] ) activity (2); alcohol-forming very long-chain fatty acyl-CoA reductase (NADP+) activity (2); alcohol-forming long-chain fatty acyl-CoA reductase (NADP+) activity (2)
Aspect: molecular function
Evidence codes: IEA electronic annotation

Genes annotated directly: enables, IEA (9):
- ALDH16A1 (aldehyde dehydrogenase 16 family member A1)
- ALDH3A1 (aldehyde dehydrogenase 3 family member A1)
- ALDH3A2 (aldehyde dehydrogenase 3 family member A2)
- ALDH3B1 (aldehyde dehydrogenase 3 family member B1)
- ALDH9A1 (aldehyde dehydrogenase 9 family member A1)
- FAR1 (fatty acyl-CoA reductase 1)
- GAPDH (glyceraldehyde-3-phosphate dehydrogenase)
- GAPDHS (glyceraldehyde-3-phosphate dehydrogenase, spermatogenic)
- LOC508879 (aldehyde dehydrogenase family 3 member B1-like)

Further genes annotated to more specific terms (16):
- ALDH18A1 (aldehyde dehydrogenase 18 family member A1)
- ALDH5A1 (aldehyde dehydrogenase 5 family member A1)
- ALDH7A1 (aldehyde dehydrogenase 7 family member A1)
- ADH5 (alcohol dehydrogenase 5 (class III), chi polypeptide)
- FAR2 (fatty acyl-CoA reductase 2)
- ALDH1A3 (aldehyde dehydrogenase 1 family member A3)
- ALDH1B1 (aldehyde dehydrogenase 1 family member B1)
- ALDH1A2 (aldehyde dehydrogenase 1 family member A2)
- ALDH1L1 (aldehyde dehydrogenase 1 family member L1)
- ALDH4A1 (aldehyde dehydrogenase 4 family member A1)
- ALDH6A1 (aldehyde dehydrogenase 6 family member A1)
- AKR1B1 (aldo-keto reductase family 1, member B1 (aldose reductase))
- ALDH1A1 (aldehyde dehydrogenase 1 family member A1)
- ALDH2 (aldehyde dehydrogenase 2 family member)
- DHRS4 (dehydrogenase/reductase 4)
- ALDH8A1 (aldehyde dehydrogenase 8 family member A1)
